# NAMALWA

Organism: Homo sapiens
Source: Harmonizome dataset COSMIC Cell Line Gene Mutation Profiles
Set type: cell line
Association: gene-cell line associations by mutation of gene in cell line
Measurement: gene mutation by data aggregation

Genes (807):
LCE1F, BTBD7, MYL12A, SLC2A3, POLR1A, PRSS23, MUC5B, BLM, MLF1, STAG1, NLGN1, UBN2, SIPA1L3, TCEAL1, TRMT10B, XIRP2, ZNF880, ALDOC, TAF1L, DCBLD2, PIAS4, INPP5D, FGF14, IVL, SLC22A10,
DHTKD1, NPIPB15, RTTN, STX1B, ZNF227, CARD6, ABRACL, TSGA10IP, AFAP1, GCC1, KLC4, ARHGAP29, ZNF470, FAT4, RNF186, TMEM254, URM1, PTK2B, HERC1, PRR5L, VGLL1, LILRB1, TMEM169, XCL2, MYBL1,
DNAH7, MAX, SMARCA4, RC3H1, SALL1, DNAJC10, ZNF211, TEKTL1, CNTN4, PAPLN, EFCAB5, CKAP5, MUC19, ZNF462, USH2A, NFRKB, YTHDF3, ARSF, CR1, EPHA3, KIF16B, TRIM6-TRIM34, SMC2, ZNF366, SRSF10,
ERAP2, MCM3AP, BCAS1, AARS1, SLC36A4, CPXM2, A1CF, ELSPBP1, PHF1, PRKAR1A, MYBPC2, TMCC3, MAMLD1, DENND4C, BRD4, ZNF804B, UBA6, SPR, ALPK3, ADAMTSL3, CCDC88C, SEMA4F, PPP1R26, FANK1, CAD,
TIAM1, TCL1A, CAMK2A, GRID2, DMXL2, PRUNE2, SLC13A2, PSMD13, REXO4, BAG1, RHOH, UGGT2, DLG2, GOLT1B, CACNA1H, CECR2, KCTD16, THSD7B, IFNA1, MIA3, CNST, STAB2, UGT1A9, RALGAPA2, ASIC5,
SORCS1, PRDM5, ITGB1, CNKSR1, NCDN, GRM6, OR4D5, SLFN11, MT1H, CD2BP2, DALRD3, ANAPC5, PRRC2A, CACNA1E, KRTAP10-1, MAPK8IP2, UGT2B4, WDR35, ZFP28, RASGEF1B, PREX1, NCR3LG1, SSX3, NARS1, RAB11FIP4,
CEP95, RERE, CNTN5, SI, EML1, PDLIM3, TPM1, ZNF214, MOCS1, MLN, OR13C2, NAALADL2, NCAM2, LETM1, CXCL12, MED30, RTL1, LNX1, XRN1, RHBDF1, MUC20, STARD4, MROH2B, TRAF7, TVP23C,
STAT4, ATRX, PREX2, SFRP1, RAB40AL, DST, OR4M2, USP10, NOP14, PLA2G4C, MRPS18B, KIF1A, ZNF536, SP110, UGT2B15, MAP4K4, MPP2, PSD, BAIAP2L1, CRX, PDGFRL, ATP8B1, MB21D2, KCNK4, ADD2,
AGL, ANO1, EHBP1L1, FLG, CASKIN2, ZSCAN5C, CRYBG3, CALML4, CTSG, PHF3, CLGN, ZNF320, CFTR, OR5H15, FGFR3, UBASH3B, CLIP1, PSMD2, TPTE, TFR2, SPATA31D4, EP400, PPARD, PAK5, PACSIN2,
ANKRD31, TTN, WEE2, ELAVL4, CCDC102B, ZUP1, ZNF3, CACHD1, CFAP43, ZNF814, CATSPER1, DISP3, LRRD1, KCNJ10, DNM3, IPPK, ACVR2B, LHX2, NRCAM, OR2AE1, MFN2, HGFAC, ADCY10, AHNAK2, RELN,
PCDHGA2, SLC7A13, NPS, KCND1, SELP, ALPK2, GNPAT, NBR1, CD320, SHANK3, OTOG, ZEB1, FOXO3, ZNF610, SLC28A1, DPP8, EXD1, DGKG, SLC34A2, GPAM, CCL4L1, ADD1, OXSM, SLC5A1, SEMA3D,
ACACB, ARVCF, ERCC6, MYH8, KIAA0408, GIMAP8, MPDZ, SALL4, ARHGAP30, FRMPD4, IFNE, DNMT3B, CEP290, KNTC1, CLEC4F, FRG1, SSX1, CCDC74A, SCO1, TOR1AIP1, ABCG1, SPG11, MTA1, TEX2, ZNF664,
LOXL3, ZNF534, CP, FOCAD, CYP2B6, KCNT2, MTA2, CFAP144, SOX21, MCMDC2, H1-4, TMIGD1, SYNE1, SULT1E1, NRIP1, MYCN, ZFP64, KCNN2, ZIM2, DCTN2, PXDNL, KLHL5, OR4C46, ZNF292, GABRA2,
CDH10, ART5, ZSCAN2, PANX3, TCF7L2, MAPK3, DEPDC1B, WWP1, ATP2C2, CHD1, POLR1F, SCN4A, CMTM1, PLD1, POTEJ, GPRC6A, CDH18, RBM25, KIAA1958, MUC3A, CEACAM6, OPRK1, LRP1B, ACE, LRCH2,
UGT1A7, FAM151A, CEMIP2, TBC1D13, ZSCAN12, USP13, PRR25, NDST4, DENND6B, SIAE, ZNF792, MUC4, MPHOSPH10, GNG12, PAEP, HYDIN, DLGAP1, DNAJC2, PDZD7, ANGPT1, LONP1, CD53, SERPINA7, ZNF618, KIR3DL3,
KIF1B, UTP14C, HTR3E, PUM2, VIPR2, OR8D2, CYP2J2, MUC12, FOXRED1, MYC, GRIA4, SIRT3, OR6C68, S100A7P3, PCED1B, ZFAND1, LRRC58, ATP8B3, PNLIPRP3, TNS2, ADCY8, MEP1A, BAZ1A, SPTBN5, CRISP2,
CATSPERT, F3, DPT, FBF1, HHLA2, DNAH1, ZNF223, ARHGEF2, FAM181A, SCN7A, ZNF608, ERGIC1, UNC13D, SELE, ATP2B1, ENTREP2, LRRC34, PCDHG@, IFNA7, ZNF229, USP43, MAP3K14, NMRK2, TLCD2, SORCS3,
TRIM31, OR5D16, GBP7, ADAMTS4, GOLGA5, EPPIN, SEC24D, GLI2, TJP1, VWDE, AHR, RBP4, USP18, ZNF521, SLC32A1, PKD1L1, KCNV1, ADGRL2, THBS2, EXOC5, RYR2, ABCA10, MINK1, ADGRE2, NPAS2,
MAGI3, TJAP1, LRRC19, ADAMTS18, MBD6, ATP13A5, MLPH, DIS3L, SPDYE6, PRICKLE4, KIF6, H1-2, CRIPAK, RTL9, ATG2B, GJC3, DCC, TEX13B, NAGPA, MUC3B, C9, UNC79, SLC6A15, DYNC2H1, TEAD1,
VPS72, KSR1, DNAH5, KIF21B, WDR87, FMN1, TMEM98, MROH7, ITSN2, USF3, ROR2, FRG1BP, TGFB1I1, RPL7L1, LRRC8D, FLNB, MKI67, SOX11, CPEB1, GIMAP1, LARGE2, TOGARAM2, RAI1, ZNF30, TMEM74,
ATF6B, POTEE, RGS7, ENPP1, SIN3A, VWF, CXCR3, CATSPERB, ATP12A, NPC1L1, UNC13C, HUNK, ZNF208, PPARGC1B, HMGN1, REP15, PCBP1, BMP7, GAS2L3, SGMS2, CCDC142, OR51T1, PRDM16, CFH, ZBTB34,
AKNA, BMS1, GSG1, BCOR, SAMD9L, LRRC59, BMI1, FAM110B, NYAP2, CHD6, ITGAX, NCAPD3, HEATR5B, PRB2, CPA6, TNFSF11, CRISPLD2, ZNF695, GON4L, NHERF4, ASXL3, GNB2, WWOX, NCOR1, FAM3D,
PCDHB15, TP53, RIMKLB, CLUL1, TMEM229A, NR1I2, MYOM1, ZSWIM4, ALPK1, PARP12, RBM19, YWHAG, FBLN2, AGTPBP1, HTR6, PRDM4, IL5RA, FANCD2, KRT78, KERA, RNF214, TRMT11, SLC2A10, KAT6B, MYLK,
EXPH5, PKDREJ, ESRP2, NEFH, ABCF2, ASB2, DTX2, LRRIQ4, FNDC7, FLOT2, ANKRD17, UPF1, CD33, MAN2A1, ZNF770, PHAX, MED14, WDFY4, ZNF788P, CDC7, COLGALT1, OBSCN, SLC22A11, NHSL2, IQGAP1,
DSG4, HTT, TRIM6, ARHGEF12, KMT2C, PDGFRA, BCAS3, UFSP1, GPR17, ZNF461, SLCO6A1, OTOGL, NAV1, BOC, PRKN, EIF4E1B, KIF26A, MUC17, BCAR3, KRT73, SLC6A20, GPR68, CHAMP1, PDILT, SIMC1,
YY1AP1, CACNA1B, FANCI, LPA, GOLIM4, KRT2, VPS13B, ATP2A1, ZNF451, MFSD1, OXGR1, ATOSA, SESTD1, TOR3A, ZNF410, FBN1, URB1, ENAM, SERF2, TBR1, SEMA4A, CTTNBP2, ITSN1, NUDCD2, MARVELD2,
EGFL6, CCPG1, DGKD, ITGB4, RABGAP1, CLASP1, ETV3, ARSJ, EGF, STK32C, PADI1, MUC16, ID3, CACNA2D4, NRROS, PEG3, HRH4, MAPK11, PPP1R3A, ZNF705G, HNRNPH1, TACC2, SLFN12L, SHISA2, HACL2,
TDRD9, TFAP2D, LAMA2, ETV4, IGSF9, TRIM54, GOLGA3, CYP4B1, SPRTN, MYO16, GPR84, WDR47, AMZ2, NRG1, DYSF, ADNP, SP100, CCDC91, GPKOW, SCFD2, PCSK5, TRPA1, KIAA1671, ERI3, PTPN13,
LRP6, COL27A1, MYO10, CXXC4, SAFB2, OTOL1, UMODL1, HSF4, MINDY1, POGZ, DCAF1, NUTM2D, AUTS2, SIL1, OR4C11, ABCA8, UBE3B, CATSPER4, FBXO33, IFNA10, DENND2A, GRPEL2, DSC3, BBS9, NSD3,
PJVK, PRSS45P, VSTM2A, PNP, DDX1, COL9A1, NEUROD1, PMAIP1, FCRL1, NT5E, GNA12, POTEF, MYH13, MYO5B, ZNF454, CTCF, RFC4, RPAP1, TYK2, RNF133, SECISBP2, ZFP1, MAP3K11, FBXO36, MYH3,
DHFR2, FAT3, TTC22, ANKMY1, STEAP2, ANO5, CYP2A7P1, SPATA31D1, NBPF10, MKS1, MYO18B, SLC9B1, OR5C1, BLTP3B, TMF1, MOGAT2, SLC22A17, SV2B, PIWIL4, GRM7, FAAH2, PHGDH, SHB, SHC1, SPINK5,
HTR3B, DLGAP2, INHBB, TARDBP, BBX, HOXB13, PBLD, MUC6, ZNF365, WAC, MUC5AC, MOB1B, ADAMTS13, TUBB8, CLCNKB, AMY2B, SEMA5A, CPM, SHLD2, PRKG2, TFEC, INTS11, CERT1, DICER1, DR1,
WDR5B, HPGD, REC8, MOXD1, OR1K1, CACNA1S, RIOX2
